Organism: Homo sapiens
Source: MSigDB 2026.2.Hs, Human Phenotype Ontology

Members (366):
PAK3, KARS1, CADM3, SPTLC2, MEF2C, CELF2, RAB3GAP2, TM2D3, POMK, CNTNAP2, DONSON, TMEM222, BSND, MRPS14, TTI1, LMNA, MCM3AP, SORD, OPHN1, EIF2B4, GTF2H4, SDHB, TMEM147, UBR5, FEM1B,
UNC13A, KDM5B, PIGG, CCT3, ARL13B, GALNT2, ODC1, CWC27, POLR1C, MID1, CASK, TRAPPC10, SCAF4, TMEM106B, CYP2U1, ABCB7, SYNE1, ERLIN2, SMARCD1, PPFIA3, ADGRL1, ADARB1, DDOST, WDR26, MYO9A,
EP300, DPM3, DPYSL5, CLDN11, CHD3, SMARCA2, AP4E1, FAR1, MAU2, CHAMP1, FUS, WDR4, IFT140, OTUD7A, JAG1, GARS1, AMPD2, NBEA, HERC2, MEGF8, SLC25A42, ZNF148, COASY, ATP6V0A1, PLOD1,
CSNK2A1, INPP4A, AP4S1, SPTLC1, IFT27, PGM2L1, CAMK2A, WASHC4, TMTC3, EIF2AK1, EIF3F, TMEM94, MECP2, CCDC134, CDK13, EBF3, ASXL3, SHOC2, DOT1L, VPS13B, CLCN3, TARDBP, BCL11A, ZC4H2, SLC18A2,
KLHL20, SMC1A, LRRC32, NFASC, WDR83OS, DAG1, STAG2, AMN, MRAS, TRIO, ELFN1, GPRC5B, PPP2CA, CCDC22, HECW2, TRIM8, TTI2, CTCF, ATP10A, FRMPD4, TRA2B, EXOC6B, SLC25A12, LARGE1, PLP1,
AP1S2, NARS1, DYNC1I2, COPB1, UBQLN2, JPH1, SYT1, LMNB2, TRIT1, ATXN7L3, LAMA2, GRIK2, HNRNPC, COL12A1, ALMS1, CLCNKB, INPP5E, SNAP25, NUDT2, LMNB1, KDM2B, UBE3A, MACF1, CRBN, CUL3,
DOCK3, NDC1, RAB3GAP1, NSD1, ITPR1, KPTN, POMT1, DCPS, COL1A1, CNOT3, NFIX, FBXO11, COL6A3, ROGDI, NCAPG2, ASCC3, IQSEC1, TAF4, KICS2, HIVEP2, ERLIN1, KDM3B, ARID1B, SEMA6B, ATG7,
RNU5B-1, KMT2E, SKOR2, SLC9A1, FKBP14, NCDN, PIGC, TRMT2B, MED16, COL6A2, DLAT, HK1, WDR81, DARS2, RPL10, SPOP, SNRPN, SON, CPLX1, PIGO, ALS2, CSNK2B, MYT1L, PCYT2, NDUFA1,
DPF2, MPZ, GNE, SLC9A7, TIMM50, HMBS, SIGMAR1, CHRNB1, NONO, FASTKD5, ZRSR2, ATP13A2, DOLK, RAB11B, NEUROD2, TCF20, TPM2, HUWE1, TFG, KAT6A, SELENON, MAN2B2, HDAC4, RNU4-2, MKS1,
DHPS, GALNS, ACBD6, GET4, COL1A2, YWHAZ, FLVCR1, SLC16A2, CFL2, JKAMP, BRAT1, DHRS3, DHX30, HYCC1, ZNF407, AHDC1, SRRM2, SLC12A2, FASTKD2, ADCY5, PAK1, PRMT7, SLC5A7, KDM6B, GRIN1,
RNU2-2, ACTN2, ARID2, RYR1, RAI1, TANGO2, COG1, WASF1, TRAPPC9, MBOAT7, TG, PPP2R5C, RYR3, CNKSR2, FOXP1, RUSC2, POLR3B, AP4B1, PPP2R5D, SATB1, RTN2, NDUFA12, MTPAP, MRPS25, RNU6ATAC,
ZEB2, RNU12, DYNC1H1, GATM, CUBN, CYP3A4, TBR1, PNPLA2, LBR, RUBCN, H3-3A, ZFX, PMPCA, TRRAP, AHI1, SRCAP, COL3A1, CHMP1A, RBL2, CLCNKA, XYLT1, ABCA2, MARS1, FBXL3, ATG5,
ZSWIM6, BAIAP2, GNAI1, SOX4, MDGA2, RETREG1, PGAP1, SCN8A, RBSN, PUS7, PACS2, AGO1, YY1, PUM1, FTH1, NAV3, FOXG1, GRIA4, SPG11, ATP6V1A, KDM1A, TMEM63A, NMNAT1, TNPO3, HS6ST2,
CDK10, POLR1A, POLR2A, FITM2, SLC37A4, RORA, SETD5, SET, AP3B2, BCL11B, LSS, KLHL15, TMEM163, TRMT1, COL4A2, GNPTAB, RALA, LRRC7, KPNA3, SLC25A1, MSL3, WDR45, PHEX, FBLN1, PIEZO2,
CREBBP, NFU1, CTNNB1, LGI1, SPTSSA, TRIM2, NOTCH3, ZBTB11, RAD51, SGSM3, MAGEL2, VLDLR, UGGT1, HNRNPK, TRPM3, SHMT2

Set: HP_DELAYED_ABILITY_TO_WALK
Delayed ability to walk. A failure to achieve the ability to walk at an appropriate developmental stage. Most children learn to walk in a series of stages, and learn to walk short distances independently between 12 and 15 months. []
Exact source: HP:0031936
